Organism: Rattus norvegicus
Source: Rat Genome Database, Mammalian Phenotype annotations

Genes whose perturbation gives this phenotype (1):
- Il1rl2 (interleukin 1 receptor-like 2): PMID:32048631

Further genes annotated to more specific terms (1):
- Il36rn (interleukin 36 receptor antagonist)

Phenotype: abnormal circulating myoglobin level
anomaly in the blood level of myoglobin, a low molecular weight oxygen binding heme protein that is normally found exclusively in heart and skeletal muscle cells; in blood, myoglobin is bound primarily to plasma globulins, a complex which is filtered by the kidneys; if the plasma concentration exceeds the plasma binding capacity, myoglobin begins to appear in the urine; monitoring myoglobin levels in blood (and urine) has been used as a means to detect skeletal or cardiac muscle cell injury
Identifier: MP:0031107
Parent terms: is a abnormal circulating protein level
Child terms with annotated genes: increased circulating myoglobin level (1)
